Organism: Homo sapiens
Source: UniBind robust binding sites (part 5 of 6)
Method: ChIP-seq peaks with a well-placed motif match, within 1000 bases of a transcription start site; from most of the collection's experiments

Genes with a site, most supported first, continued:
CHN1, ATF2, MIR933, AC096649.1, LNPK, HOXD10, HOXD8, AC009336.1, MTX2, NRAL, AC074286.1, HNRNPA3, AC079305.3, MIR4444-1, IFT70B, IFT70A, PDE11A, ENSG00000227241, RBM45, OSBPL6, PLEKHA3, SESTD1, ZNF385B, MIR1258, UBE2E3,
ENSG00000236153, MIR4437, ENSG00000289389, CERKL, NCKAP1, NUP35, AC093639.2, ZNF804A, LOC105373780, FAM171B, ZSWIM2, ANKAR, INPP1, MFSD6, NEMP2, NEMP2-DT, NAB1, AC006460.2, GLS, AC005540.1, STAT1, STAT4, NABP1, ENSG00000288900, SLC39A10,
DNAH7, STK17B, HECW2-AS1, PGAP1, ANKRD44, SF3B1, COQ10B, MARS2, PLCL1, LINC01923, SATB2-AS1, FTCDNL1, TYW5, MAIP1, SPATS2L, KCTD18, ENSG00000244301, ENSG00000290906, CLK1, NIF3L1, PPIL3, ORC2, ENSG00000183308, CASP8, STRADB,
TRAK2, ALS2, SUMO1, NBEAL1, RNU6-474P, PARD3B, NDUFS1, EEF1B2, ZDBF2, FASTKD2, MDH1B, PLEKHM3, IDH1, IDH1-AS1, MAP2, ACADL, BARD1, SNHG31, ATIC, ENSG00000237525, MREG, XRCC5, SMARCAL1, ENSG00000235042, IGFBP2,
ENSG00000233143, DIRC3, TNS1-AS1, RUFY4, AAMP, PNKD, TMBIM1, CATIP-AS1, ENSG00000288819, AC021016.3, USP37, CNOT9, BCS1L, ZNF142, RNF25, STK36, TTLL4, AC009974.2, LOC124906119, CRYBA2, MIR375, CFAP65-AS1, IHH, STK16, GLB1L,
TUBA4A, TUBA4B, DNAJB2, PTPRN, DNPEP, DNPEP-AS1, SPEG, GMPPA, AC053503.5, CHPF, TMEM198, OBSL1, SLC4A3, LOC124908064, RNF228, CT75, ENSG00000228670, FARSB, ACSL3, AP1S3, MRPL44, SERPINE2, CUL3, DOCK10, MIR5702,
RHBDD1, AGFG1, MIR5703, SCYGR9, SCYGR2, SCYGR10, SCYGR3, AC064853.1, SCYGR4, SCYGR6, SCYGR7, SCYGR8, PID1, TRIP12, FBXO36, ENSG00000231534, SLC16A14, CAB39, ITM2C, C2orf72, PSMD1, RNU1-93P, ARMC9, NUCLEOLIN, ENSG00000277986,
NPPC, ECEL1, EIF4E2, TIGD1, MIR5001, EFHD1, GIGYF2, RNU6-107P, SCARNA6, AC013726.1, TRPM8, ARL4C, ENSG00000280744, SH3BP4, GBX2, GBX2-AS1, AC093915.1, COPS8, COPS8-DT, AC112721.2, MLPH, ENSG00000289261, RAB17, RAB17-DT, LOC124900521,
UBE2F, UBE2F-SCLY, SCLY, ESPNL, ERFE, HES6, PER2, ENSG00000283635, IFT54, NDUFA10, COPS9, GPC1, ANKMY1, DUSP28, CAPN10, CAPN10-DT, GPR35, SNED1, AC093585.1, MTERF4, ENSG00000289253, PPP1R7, PASK, HDLBP, SEPTIN2,
AC005104.1, FARP2, STK25, ENSG00000289555, BOK, LOC105373974, ING5, D2HGDH, AC114730.1, GAL3ST2, ENSG00000235151, ENSG00000233806, ENSG00000289556, LINC03100, ENSG00000291147, DEFB132, TRIB3, RBCK1, TBC1D20, CSNK2A1, SRXN1, FAM110A, TMEM74B, ENSG00000274269, SDCBP2,
SDCBP2-AS1, FKBP1A, ENSG00000274322, MIR6869, SIRPB3P, STK35, ZNF343, NOP56, MIR1292, IDH3B, ENSG00000228293, EBF4, PCED1A, VPS16, PTPRA, OXT, LZTS3, ENSG00000289183, DNAAF9, ATRN, ADISSP, CDC25B, CENPB, ENSG00000274949, AP5S1,
MAVS, RNF24, ADRA1D, AL139350.1, PRNP, RASSF2, ENSG00000252096, CDS2, GPCPD1, TRMT6, MCM8, ENSG00000286235, CRLS1, MCM8-AS1, ANKEF1, AL354824.1, SNAP25, SNAP25-AS1, SLX4IP, MIR6870, BTBD3, ENSG00000234265, SPTLC3, TASP1, ESF1,
NDUFAF5, SNRPB2, AL034428.1, PCSK2, AL359511.3, BFSP1, DSTN, KAT14, PET117, ZNF133, DZANK1, POLR3F, RBBP9, LINC00652, LCDR, SLC24A3, AL136090.1, ENSG00000287430, RIN2, AL121761.1, NAA20, LOC124904880, RALGAPA2, AL121759.2, LINC00237,
KIZ, XRN2, AL117332.1, ENSG00000228935, NXT1, ENSG00000234832, NAPB, CSTL1, CST11, AL096677.2, CST9, CST3, CST5, GGTLC1, RNU1-23P, SYNDIG1, ENTPD6, AL121772.2, ABHD12, GINS1, NANP, ZNF337-AS1, ZNF337, ENSG00000226465, ENSG00000175170,
AL078587.1, AL078587.2, ENSG00000282870, ENSG00000282995, LOC107985433, ENSG00000277112, ENSG00000290900, DEFB119, LINC00028, HM13-AS1, ENSG00000289875, MIR3193, BCL2L1, TPX2, ENSG00000289492, TTLL9, PDRG1, XKR7, ENSG00000226239, TM9SF4, POFUT1, PLAGL2, ASXL1, AL133343.1, COMMD7,
ENSG00000285382, DNMT3B, BPIFB6, BPIFA1, RPL12P3, CDK5RAP1, ENSG00000288878, ACTL10, NECAB3, AL121906.1, PXMP4, RALY, RALY-AS1, EIF2S2, ASIP, XPOTP1, AHCY, ENSG00000181741, AL109923.1, MAP1LC3A, TP53INP2, NCOA6, MYH7B, GSS, TRPC4AP,
EDEM2, MMP24, ERGIC3, CPNE1, RBM12, ROMO1, NFS1, PHF20, SCAND1, AL035420.1, NORAD, AL035420.3, EPB41L1, AAR2, TGIF2, DLGAP4-AS1, RAB5IF, DSN1, MTCL2, SAMHD1, RBL1, AL136172.1, MROH8, RPN2, MANBAL,
AL034422.1, SRC, BLCAP, AL109614.1, CTNNBL1, TGM2, SNHG17, SACK1D, TOP1, ZHX3, EMILIN3, L3MBTL1, IFT52, Z98752.4, TOX2, OSER1, OSER1-DT, FITM2, HNF4A-AS1, SERINC3, ADA, AL118522.1, PABPC1L, TOMM34, STK4,
STK4-DT, KCNS1, ENSG00000283142, LOC101929863, RBPJL, SYS1-DBNDD2, DBNDD2, AL031663.3, WFDC2, DNTTIP1, WFDC3, UBE2C, ACOT8, ZSWIM3, ZSWIM1, PLTP, SLC12A5, SLC12A5-AS1, NCOA5, SLC35H1, LOC124904917, TP53RK, ENSG00000271784, SLC2A10, RNA5SP486,
ENSG00000287335, AL121888.2, LINC00494, AL137078.1, ZNFX1, ZFAS1, SNORD12C, ENSG00000274760, ENSG00000277830, SNORD12, SNORD12B, ENSG00000277967, KCNB1, UBE2V1, PEDS1-UBE2V1, PEDS1, LINC01273, CEBPB, CEBPB-AS1, LINC01270, LINC01271, RIPOR3, DPM1, MOCS3, AL050404.1,
BCAS1, AURKA, CSTF1, RTF2, RAE1, RBM38, VAPB, NELFCD, ENSG00000285091, PRELID3B, AL389889.1, AL365229.1, TAF4, LOC105372705, LSM14B, ENSG00000289236, SS18L1, HRH3, ADRM1, LAMA5-AS1, RPS21, RPS21-DT, CABLES2, RBBP8NL, LOC105372710,
AL499627.1, ENSG00000273812, ENSG00000289634, AL357033.3, OGFR, TCFL5, DIDO1, ENSG00000225978, HAR1B, ENSG00000274915, AL096828.2, MIR124-3, YTHDF1, NKAIN4, ARFGAP1, ENSG00000222439, EEF1A2, PPDPF, PTK6, AL121829.2, GMEB2, MHENCR, STMN3, RTEL1-TNFRSF6B, RTEL1,
TPD52L2, DNAJC5, UCKL1, ZNF512B, SAMD10, PRPF6, MYT1, PCMTD2, IQSEC3P3, LOC102724023, LOC102724159, ENSG00000279579, ENSG00000275945, ANKRD20A18P, RNA5SP488, HSPA13, NRIP1, USP25, NEK4P1, LINC01549, CXADR, C21orf91, ENSG00000271486, MIR155, LINC00515,
AP001442.1, APP, APP-DT, CYYR1-AS1, HEMK2, LTN1, RWDD2B, ENSG00000236056, ENSG00000156273, RPL8P2, KRTAP19-9P, KRTAP6-3, KRTAP6-1, KRTAP20-1, KRTAP20-2, KRTAP21-1, TIAM1, TIAM1-AS1, SOD1, ENSG00000234509, MIS18A, URB1, ENSG00000256073, CFAP298, CFAP298-TCP10L,
ENSG00000238220, SYNJ1, PAXBP1-AS1, PAXBP1, EPCIP-AS1, IFNAR1, ENSG00000289238, TMEM50B, DONSON, ATP5PO, SLC5A3, MRPS6, ENSG00000272657, LINC00160, RUNX1-AS1, ENSG00000189089, SETD4, ENSG00000236677, CBR1, ENSG00000289001, CBR3, CBR3-AS1, DOP1B, SIM2, HLCS,
AP001432.1, VPS26C, AP001412.1, DYRK1A, AP001437.1, AP001437.2, ENSG00000289927, ERG, ETS2, ENSG00000205622, ENSG00000235888, PSMG1, METTL21AP1, GET1, GET1-SH3BGR, LCA5L, SH3BGR, BACE2, MIR3197, ENSG00000280109, MX1, LINC00112, LINC00479, PRDM15, TFF3,
RSPH1, RSPH1-DT, SLC37A1, AP001626.1, PDE9A, AP001628.2, NDUFV3, PKNOX1, AP001053.1, RRP1, ENSG00000289546, RNU6-859P, TRAPPC10, PWP2, AP001056.1, PFKL, CFAP410, AP001062.2, AP001063.1, LRRC3, LRRC3-DT, TSPEAR-AS1, ENSG00000236382, TSPEAR, UBE2G2,
ENSG00000236519, SLX9, LINC01547, LOC124905040, ENSG00000273796, SLC19A1, ENSG00000288885, PCBP3, AL133492.1, LOC101928796, ENSG00000289224, AP001476.1, COL6A2, ENSG00000227438, LSS, MCM3AP-AS1, MCM3AP, YBEY, C21orf58, PCNT, DIP2A, ENSG00000289421, PRMT2, ENSG00000289511, ENSG00000283023,
ENSG00000225255, DUXAP8, IL17RA, TMEM121B, LINC01664, HDHD5, HDHD5-AS1, ADA2, CECR2, BCL2L13, ATP6V1E1, MICAL3, USP18, AC007326.2, AC004461.2, AC004471.1, DGCR2, ESS2, ENSG00000260924, ENSG00000289481, SLC25A1, UFD1-AS1, C22orf39, UFD1, CDC45,
CLDN5, GP1BB, TBX1, ARVCF, TANGO2, MIR185, DGCR8, TRMT2A, RANBP1, ZDHHC8, RTN4R, DGCR6L, AC007663.3, ZNF74, KLHL22, MED15, THAP7, THAP7-AS1, LRRC74B, ENSG00000206145, ENSG00000290799, BCRP2, LOC107985532, MIR301B, ENSG00000284630,
ENSG00000284651, ENSG00000284654, YPEL1, ENSG00000289564, MAPK1, PPM1F, TOP3B, IGLV4-69, ENSG00000225741, IGLV6-57, IGLVI-42, GGTLC2, AC244250.1, GNAZ, LOC124905170, RSPH14, RAB36, BCR, BCRP8, ENSG00000227755, GUSBP11, ENSG00000290440, ZNF70, CHCHD10, SMARCB1,
SLC2A11, AP000350.5, MIF, SUSD2, SPECC1L, ENSG00000215464, SPECC1L-ADORA2A, ADORA2A, SNRPD3, GUCD1, GGT1, LRRC75B, SGSM1, LHFPL7, CRYBB2P1, AL008721.2, GRK3, GRK3-AS1, ENSG00000224003, ASPHD2, HPS4, SRRD, MIAT, ENSG00000226912, Z99774.1,
MIATNB, ENSG00000275942, ENSG00000276991, PITPNB, TTC28-AS1, ENSG00000277460, MIR3199-2, TTC28, HSCB, CHEK2, CCDC117, KREMEN1, EMID1, RHBDD3, EWSR1, GAS2L1, AP1B1, ENSG00000290778, LOC102723305, NIPSNAP1, NF2, ASCC2, MTMR3, LOC105372988, LIF,
LIF-AS2, ENSG00000248751, TBC1D10A, SF3A1, CCDC157, RNF215, SEC14L2, ENSG00000249590, LOC107985579, SEC14L6, GAL3ST1, ENSG00000223831, SLC35E4, OSBP2, MORC2, TUG1, AC004542.1, AC004542.2, SELENOM, LIMK2, DRG1, EIF4ENIF1, AL096701.4, PISD, PRR14L,
DEPDC5, YWHAH, YWHAH-AS1, ENSG00000230866, ENSG00000237439, SLC5A4, FBXO7, RNA5SP497, LARGE1, LINC01399, HMGXB4, HMOX1, MCM5, RASD2, APOL3, TXN2, FOXRED2, NCF4-AS1, MPST, TST, KCTD17, CARD10, SH3BP1, ENSG00000285304, PDXP-DT,
PDXP, TRIOBP, GCAT, ANKRD54, EIF3L, MICALL1, ENSG00000278948, AL031587.3, PICK1, PLA2G6, MAFF, TMEM184B, CSNK1E, KCNJ4, DDX17, JOSD1, AL021707.3, AL021707.5, SUN2, DNAL4, NPTXR, CBX6, AL022318.1, APOBEC3A, LOC107985563,
APOBEC3H, CBX7, AL031590.1, TAB1, ADSL, ENSG00000284431, SGSM3, ST13, XPNPEP3, ENSG00000213857, EP300-AS1, L3MBTL2, RANGAP1, TEF, ACO2, POLR3H, SNU13, C22orf46P, CCDC134, SEPTIN3, SMDT1, NDUFA6, NDUFA6-DT, RRP7A, SERHL2,
ARFGAP3, TTLL1, EFCAB6, EFCAB6-DT, PRR5-ARHGAP8, NUP50, NUP50-DT, KIAA0930, SIRAL2, ATXN10, ENSG00000182257, ENSG00000241990, MIRLET7A3, CERK, LINC00898, EPIC1, BX284656.1, ENSG00000288540, LINC01310, Z82202.1, BRD1, LOC105377205, ALG12, CRELD2, BX539320.1,
PANX2, SELENOO, TRABD-AS1, TUBGCP6, ENSG00000288871, MAPK12, MAPK11, PPP6R2, SBF1, MIOX, SCO2, TYMP, SYCE3, CHKB, CHKB-DT, ENSG00000251322, RABL2B, RPL23AP82, RPL23AP39, CRBN, LRRN1, ENSG00000144455, BHLHE40, ARL8B, ENSG00000227110,
LMCD1, SSUH2, ENSG00000291007, RAD18, MTMR14, TADA3, ARPC4, ARPC4-TTLL3, TTLL3, RPUSD3, JAGN1, CRELD1, AC022007.1, BRK1, IRAK2, TATDN2, ENSG00000272410, ENSG00000289763, GHRLOS, MIR885, ATP2B2, ATG7, TSEN2, RPL32, SNORA7A,
ENSG00000231362, HDAC11, HDAC11-AS1, CHCHD4, TMEM43, LINC01267, AC087591.1, NR2C2, FGD5-AS1, MRPS25, CAPN7, COL6A4P1, SH3BP5, EAF1, METTL6, ENSG00000249786, AC090945.1, DPH3, OXNAD1, AC090948.1, LINC00690, AC010139.1, ENSG00000214286, RAB5A, EFHB,
UBE2E2, UBE2E2-DT, UBE2E1, ENSG00000223791, NR1D2, ENSG00000213877, ENSG00000229421, OXSM, NEK10, AC099535.2, SLC4A7, EOMES, CMC1, LINC01985, STT3B, ENSG00000288926, GPD1L, GLB1, TMPPE, CRTAP, FBXL2, LOC124909362, CLASP2, PDCD6IP, PDCD6IP-DT,
TRANK1, MLH1, EPM2AIP1, ENSG00000290046, VILL, XYLB, EXOG, GORASP1, TTC21A, CSRNP1, AC092053.2, SLC25A38, AC104850.2, RPSA, ENSG00000230757, ENTPD3, ZNF621, RPL5P10, EEF1GP3, AC009743.1, MRPS31P1, CTNNB1, VIPR1, NKTR, ZBTB47,
ENSG00000230084, CCDC13, HIGD1A, ENSG00000280571, GASK1A, POMGNT2, SNRK, ANO10, ZNF445, ZNF852, KIAA1143, KIF15, TMEM42, MIR564, CLEC3B, LARS2, SACM1L, ENSG00000230530, LZTFL1, AC099782.2, ENSG00000288703, CCR3, CCR1, CCRL2, LRRC2,
ALS2CL, TMIE, NBEAL2, SETD2, ENSG00000227398, PTPN23, PTPN23-DT, MAP4, ZNF589, NME6, ENSG00000289043, PLXNB1, CCDC51, TMA7, SHISA5, PFKFB4, UQCRC1, SLC26A6, SLC25A20, ARIH2, ARIH2OS, AC137630.2, NDUFAF3, DALRD3, USP19,
CCDC71, USP4, NICN1, ENSG00000283189, DAG1, BSN, BSN-DT, GMPPB, IP6K1, TRAIP, MST1R, AC105935.1, MON1A, SEMA3F, SEMA3F-AS1, SEMA3B, HYAL3, NAA80, HYAL2, TUSC2, RASSF1, RASSF1-AS1, NPRL2, CYB561D2, ENSG00000272104,
MAPKAPK3, ENSG00000273356, DOCK3, MIR4787, MANF, ENSG00000288988, DCAF1, PARP3, RRP9, ABHD14B, ABHD14A-ACY1, ABHD14A, ENSG00000272762, RPL29, DUSP7, ALAS1, WDR82, PHF7, BAP1, GNL3, PBRM1, ENSG00000243696, STIMATE, STIMATE-MUSTN1, SFMBT1,
ENSG00000280417, CACNA1D, CHDH, IL17RB, SELENOK, ENSG00000289063, IL17RD, APPL1, HESX1, ARF4, DENND6A, DENND6A-DT, ABHD6, RPP14, HTD2, PDHB, ACOX2, CFAP20DC, ENSG00000243295, FHIT, PTPRG, CEP15, PTPRG-AS1, ENSG00000239926, SLC25A26,
KBTBD8, AC020655.1, TAFA4, EOGT, ENSG00000244513, ARL6IP5, MITF, EIF4E3, GPR27, ENSG00000285708, AC112219.2, AC134508.2, LOC124909396, SHQ1, GXYLT2, PPP4R2, ENSG00000291222, FAM86DP, LINC02018, ENSG00000272710, ENSG00000290410, ENSG00000241622, LINC00960, AC108752.1, ROBO1,
HNRNPA3P8, GBE1, VGLL3, CHMP2B, ZNF654, LOC128031834, ARL13B, PROS1, NSUN3, DHFR2, EPHA6, LOC124909397, ARL6, CRYBG3, ENSG00000282527, RIOX2, AC026100.1, CLDND1, CLDND1-AS1, CPOX, ST3GAL6, ENSG00000239445, DCBLD2, AC091212.1, LINC00973,
FILIP1L, NIT2, TOMM70, LNP1, TMEM45A, ADGRG7, TFG, SENP7, PCNP, ZBTB11, ZBTB11-AS1, CEP97, NFKBIZ, CBLB, ENSG00000288848, ENSG00000242759, DUBR, LINC01990, CD47, IFT57, CIP2A, DZIP3, DIMT1P1, PHLDB2, ABHD10,
C3orf52, ENSG00000242770, USF3, ATP6V1A, NAA50, AC108693.2, ZDHHC23, AC128687.2, QTRT2, CCDC191, ZBTB20-AS4, ZBTB20, AC026341.1, ENSG00000288896, AC092468.1, IGSF11, TEX55, ENSG00000251012, B4GALT4, POGLUT1, ADPRH, ENSG00000272967, COX17, CFAP91, ENSG00000285585,
ENSG00000288667, ENSG00000288662, RABL3, GTF2E1, POLQ, GOLGB1, ENSG00000288868, EAF2, IQCB1, ILDR1, HNRNPA1P23, CSTA, WDR5B, ENSG00000242531, WDR5B-DT, ENSG00000275348, KPNA1, LOC107984000, PARP14, HSPBAP1, SLC49A4, SEC22A, ADCY5, HACD2, ENSG00000239523,
AC020634.2, MYLK, KALRN, UMPS, ENSG00000288713, ZNF148, ENSG00000289324, SNX4, OSBPL11, LOC105374312, ENSG00000284660, LINC02614, FAM86JP, AC092903.2, ALG1L1P, SLC41A3-AS1, LOC105374088, KLF15, TXNRD3, CHCHD6, LINC02016, MIR6825, MCM2, PODXL2, ENSG00000285600,
ABTB1, SEC61A1, RUVBL1, EEFSEC, DNAJB8-AS1, GATA2, RPN1, ENSG00000242992, RAB7A, ACAD9-DT, ACAD9, CFAP92, RAB43, ISY1, ISY1-RAB43, ENSG00000288996, HMCES, AC137695.3, TMCC1, TMCC1-DT, ENSG00000249846, FAM86HP, PIK3R4, ATP2C1, NUDT16L2P,
CPNE4, DNAJC13, TMEM108, BFSP2-AS1, CDV3, TOPBP1, ENSG00000291042, RNU6-678P, SRPRB, AC080128.2, RAB6B, SLCO2A1, RYK, ENSG00000214289, EPHB1, LOC102724019, PPP2R3A, PCCB, STAG1, STAG1-DT, NCK1, NCK1-DT, ENSG00000286396, DBR1, ARMC8,
CEP70, LINC01391, RBP1, CLSTN2, ENSG00000249290, SPSB4, PXYLP1, RPL31P21, ENSG00000249540, LRRC78P, ATP1B3, ATR, AC072028.1, ENSG00000241592, U2SURP, U2SURP-AS1, PLSCR4, ENSG00000279320, PLSCR1, ENSG00000205412, CPB1, GYG1, HLTF, HLTF-AS1, AC108751.4,
WWTR1, WWTR1-AS1, COMMD2, RNF13, PFN2, ENSG00000241947, SERP1, EIF2A, SELENOT, ERICH6, ERICH6-AS1, LOC101928105, SIAH2, ENSG00000289005, P2RY13, AADAC, MBNL1, MBNL1-AS1, ARHGEF26, ARHGEF26-AS1, MME, PLCH1, KCNAB1, SSR3, LINC00886,
LEKR1, LINC02029, CCNL1, PTX3, SHOX2, RSRC1, MLF1, MLF1-DT, MFSD1, AC080013.5, IQCJ-SCHIP1, IL12A, C3orf80, IFT80, SMC4, KPNA4, KRT8P12, ARL14, PPM1L, ENSG00000260572, B3GALNT1, NMD3, LOC105374191, ZBBX, GOLIM4,
ENSG00000206120, LINC02082, TERC, Telomerase-vert, LRRC34, LRRIQ4, SEC62, FHL1P1, GPR160, SKIL, AC026316.2, RPL22L1, TNIK, ENSG00000279673, PLD1, NCEH1, AC108667.2, ENSG00000226779, LINC00578, LINC02015, ZMAT3, PIK3CA, PIK3CA-DT, ENSG00000240429, ZNF639,
MFN1, MTHFD2P7, ACTL6A, NDUFB5, MRPL47, ENSG00000288698, USP13, PEX5L, TTC14, TTC14-DT, CCDC39-AS1, CCDC39, ENSG00000244199, RPL7L1P8, DCUN1D1, MCCC1, LAMP3, MCF2L2, SNHG33, MAP6D1, PARL, RPSAP31, ENSG00000283765, ABCC5-AS1, ABCC5,
DVL3, AP2M1, ABCF3, VWA5B2, MIR1224, EIF4G1, FAM131A, CLCN2, POLR2H, LINC02054, C3orf70, MAP3K13, TMEM41A, TMEM41A-DT, TRA2B, NMRAL2P, ETV5, ENSG00000226859, LINC02052, DNAJB11, TBCCD1, RFC4, AC112907.1, MCF2L2P1, ENSG00000289971,
ENSG00000233565, RPL39L, MASP1, LOC101929130, BCL6-AS1, LPP, LPP-AS2, TPRG1, ENSG00000234076, TP63, P3H2, P3H2-AS1, CLDN1, IL1RAP, FGF12-AS2, ENSG00000229155, LOC102724877, AC080129.1, ENSG00000225742, ATP13A3, ENSG00000232873, LSG1, FAM43A, LINC01972, LINC01968,
XXYLT1-AS1, LOC124909475, XXYLT1, ACAP2, PPP1R2, AC069213.1, APOD, SDHAP2, AC233280.1, MUC20, AC124944.3, SDHAP1, RNU7-18P, TFRC, LINC00885, ENSG00000289219, RN7SL738P, UBXN7-AS1, PAK2, SENP5, ENSG00000289446, NCBP2, NCBP2AS2, MELTF-AS1, AC128709.1,
SDHAP4, RUBCN, LRCH3, DRC9, RPL35A, LMLN, ENSG00000226435, ENSG00000291192, ZNF595, ZNF141, ENSG00000248564, ENSG00000251535, AC079140.6, ENSG00000242686, ENSG00000289983, CPLX1, TMEM175, GAK, DGKQ, IDUA, ENSG00000273179, SPON2, CTBP1-AS, CTBP1-DT, UVSSA,
AC147067.1, FAM53A, SLBP, TACC3, TMEM129, LETM1, NICOL1, ASPNAT, MXD4, ZFYVE28, CFAP99, RNF4, ENSG00000290180, TNIP2, ADD1, NOP14, GRK4, RGS12, HGFAC, LRPAP1, AL121796.1, ADRA2C, FAM86EP, ENSG00000253917, TMEM128,
ENSG00000289032, LYAR, ZBTB49, STX18, STX18-AS1, LINC01587, JAKMIP1, C4orf50, JAKMIP1-DT, WFS1, ENSG00000286176, MAN2B2, MRFAP1, MRFAP1L1, BLOC1S4, ENSG00000287331, KIAA0232, AC097382.3, GRPEL1, PSAPL1, AFAP1, LOC389199, ABLIM2, ENSG00000290015, RNA5SP152,
GPR78, ENSG00000258507, FAM86KP, LOC105369250, FAM86MP, AC105916.1, WDR1, RNA5SP155, ENSG00000289865, ENSG00000251296, RAF1P1, LOC100422637, CLNK, NKX3-2, BOD1L1, MIR5091, C1QTNF7, C1QTNF7-AS1, CC2D2A, CD38, TAPT1, TAPT1-AS1, NACAP5, LAP3, MED28,
MED28-DT, DCAF16, PACRGL, ADGRA3, ENSG00000289201, CCDC149, LGI2, ZCCHC4, ANAPC4, SEL1L3, SMIM20, RBPJ, ENSG00000251325, PCDH7, AC016687.2, AC110790.1, ARAP2, ARAP2-AS1, PGM2, FAM114A1, MIR574, RFC1, ENSG00000205794, LOC124900183, NSUN7,
ENSG00000287182, TMEM33, ENSG00000249771, SLC30A9, ATP8A1, ENSG00000260519, NFXL1, NIPAL1, CNGA1, TEC, FRYL, ENSG00000248532, ENSG00000269848, DCUN1D4, SGCB, SPATA18, USP46, USP46-DT, SNORA26, DANCR, LOC107986281, MIR4449, RASL11B, AC110792.3, PDGFRA,
KIT, KDR, SRD5A3, ENSG00000288695, SRD5A3-AS1, TMEM165, CLOCK, ENSG00000272969, EXOC1, CEP135, EXOC1-AS1, AASDH, ENSG00000269921, ARL9, SPINK2, POLR2B, ENSG00000250384, AC096588.1, ENSG00000286664, EPHA5, EPHA5-AS1, LOC101927237, CENPC, UBA6, UBA6-DT,
AC021146.12, UTP3, RUFY3, AC009570.1, GRSF1, ENSG00000250877, COX18, ANKRD17, ANKRD17-DT, CXCL8, ENSG00000249920, CXCL2, ENSG00000289241, MTHFD2L, AC093677.2, AREG, RCHY1, THAP6, CDKL2, NAAA, NUP54, ENSG00000286074, SCARB2, FAM47E, FAM47E-STBD1,
STBD1, ENSG00000289515, ENSG00000233860, ENSG00000242727, SOWAHB, SEPTIN11, ENSG00000289586, CCNG2, CNOT6L, ENSG00000289379, FRAS1, ANXA3, BMP2K, BMP2K-DT, PAQR3, ENSG00000249307, LINC00989, ANTXR2, KPNA2P1, PRDM8, CFAP299, ENSG00000234568, HNRNPD, ENSG00000272677, TMEM150C,
COQ2, HPSE, ABRAXAS1, CDS1, WDFY3, WDFY3-AS2, ARHGAP24, AFF1, C4orf36, KLHL8, AC131944.1, ENSG00000289034, ABCG2, RNU6-112P, HERC6, FAM13A, TIGD2, ATOH1, SMARCAD1, SMARCAD1-DT, PDLIM5, BMPR1B, ENSG00000249599, UNC5C, ENSG00000271474,
STPG2, RAP1GDS1, ENSG00000214559, ENSG00000289532, TSPAN5, ENSG00000260641, METAP1, ADH5, LOC100507053, MTTP, TRMT10A, DNAJB14, H2AZ1, PPP3CA-DT, MTND5P5, NFKB1, AF213884.3, MANBA, UBE2D3, ENSG00000246560, SLC9B2, CENPE, CXXC4, AC096577.1, PPA2,
ARHGEF38, ENSG00000250522, GSTCD, INTS12, NPNT, TBCK, AIMP1, PAPSS1, SGMS2, CYP2U1-AS1, CYP2U1, HADH, RPL34, RPL34-DT, OSTC, COL25A1, COL25A1-DT, SEC24B, SEC24B-AS1, CASP6, GAR1, GAR1-DT, PITX2, ENSG00000251312, LOC105377366,
FAM241A, AP1AR, ENSG00000260526, NEUROG2-AS1, ZGRF1, LARP7, CAMK2D, PRSS12, SEC24D, SYNPO2, ARLN, GTF2IP12, ENSG00000291203, AC097173.2, NDNF, ANXA5, EXOSC9, CCNA2, BBS7, BBS7-DT, BLTP1, BBS12, ENSG00000224786, AFG2A, NUDT6,
SPRY1, ANKRD50, FAT4, INTU, PLK4, LINC02615, LOC101927259, AC098859.2, NOCT, ENSG00000288785, NDUFC1, NAA15, RAB33B, RAB33B-AS1, ENSG00000145391, AC112236.2, SCOC, ENSG00000196951, CLGN, ELMOD2, RNF150, NOAZFP, GAB1, SMARCA5, ENSG00000245112,
GUSBP5, ANAPC10, ABCE1, ENSG00000285713, OTUD4, ENSG00000151611, LSM6, AC097372.1, SLC10A7, ENSG00000288998, PRMT9, NR3C2, DCLK2, LRBA, GATB, ENSG00000251249, RNA5SP169, RN7SL446P, FHDC1, ENSG00000287642, ENSG00000250771, LRAT, MAP9, ENSG00000250398, PDGFC,
ENSG00000250622, GASK1B-AS1, TMEM144, ETFDH, C4orf46, PPID, FNIP2, RAPGEF2, NAF1, NPY1R, TMA16, APELA, FAM218A, TMEM192, MSMO1, CPE, DDX60, DDX60L, PALLD, RNU6-853P, SH3RF1, CLCN3, HPF1, ENSG00000198948, AADAT,
LINC02174, HMGB2, ENSG00000288728, RPL5P11, FBXO8, CEP44, HPGD, ENSG00000251584, GLRA3, WDR17, SPCS3, SPCS3-AS1, ENSG00000289149, AGA, AGA-DT, DCTD, WWC2, WWC2-AS2, CDKN2AIP, ING2, ING2-DT, TRAPPC11, RWDD4, STOX2, AC074194.1,
AC099343.2, IRF2, IRF2-DT, AC099343.4, ENSG00000271538, ENSG00000254233, CASP3, PRIMPOL, AC084871.1, ENSG00000289197, SLC25A4, SNX25, CFAP97, LRP2BP, ANKRD37, UFSP2, CFAP96, CCDC110, ENSG00000249679, PDLIM3, FAM149A, CYP4V2, FLJ38576, FAT1, LOC124900881,
ENSG00000251619, FRG1, FRG1-DT, SDHA, CCDC127, ENSG00000260774, ENSG00000286001, ENSG00000248925, PDCD6, PDCD6-AHRR, AHRR, ENSG00000250645, EXOC3, ENSG00000221990, CEP72, ENSG00000249650, AC026740.1, BRD9, TRIP13, NKD2, SLC12A7, CLPTM1L, ENSG00000286388, ENSG00000279908, LPCAT1,
ENSG00000271119, ENSG00000291055, ENSG00000188002, SDHAP3, ENSG00000288549, IRX4, ENSG00000249116, ENSG00000275733, IRX2, ENSG00000186493, ADAMTS16, ADAMTS16-DT, TENT4A, ENSG00000285689, CFAP90, MTRR, FASTKD3, LINC02226, MIR4458HG, AC091965.1, ENSG00000279075, LINC02112, CMBL, ROPN1L, ENSG00000250600,
AC092336.1, ANKRD33B, DAP, DAP-DT, CTNND2, OTULINL, OTULIN, OTULIN-DT, ANKH, ENSG00000272057, MARCHF11, ZNF622, ENSG00000289112, RETREG1, RETREG1-AS1, AC022113.1, MYO10, BASP1, BASP1-AS1, LOC646012, GUSBP1, AC010387.1, LOC100420990, C5orf22, DROSHA,
PDZD2, AC022447.1, GOLPH3, ENSG00000272086, RNU6-1079P, MTMR12, ZFR, SUB1, AC034223.1, AMACR, ENSG00000289791, LOC124900957, ENSG00000290548, TTC23L, TTC23L-AS1, RAD1, BRIX1, DNAJC21, UGT3A1, SKP2, LMBRD2, NADK2, NUP155, EGFLAM, EGFLAM-AS5,
LIFR, LIFR-AS1, ENSG00000250629, RPL37, OXCT1, ENSG00000248668, RPSAP38, SELENOP, ZBTB35, PAIP1, NNT, ENSG00000248092, MRPS30, MRPS30-DT, ENSG00000287540, HCN1, EMB, ITGA2, AC008966.2, NDUFS4, SNX18, ESM1, CDC20B, MCIDAS, CCNO,
CCNO-DT, MTREX, DHX29, PLPP1, SLC38A9, MAP3K1, MIER3, GPBP1, ENSG00000289152, ACTBL2, LOC101928505, PLK2, LINC02108, PDE4D, PDE4D-AS1, DEPDC1B, ENSG00000287434, ERCC8, NDUFAF2, SMIM15, ENSG00000251279, KIF2A, ENSG00000288643, DIMT1, HTR1A,
RNF180, ADAMTS6, TRIM23, TRAPPC13, SHLD3, NLN, SGTB, ERBIN, ENSG00000269961, SREK1, AC025442.1, ENSG00000248846, LOC105379003, SLC30A5, CENPH, ENSG00000280187, KGD4, CCDC125, ENSG00000215006, MARVELD2, OCLN, BDP1, MCCC2, MRPS27, TNPO1,
ENSG00000249085, TMEM171, HEXB, RNU6-658P, NSA2, GFM2, FAM169A, ENSG00000271714, GCNT4, HMGCR, AC008897.2, POC5, ENSG00000251078, SV2C, ENSG00000248127, IQGAP2, F2R, ENSG00000225407, F2RL1, ENSG00000289924, AGGF1, ENSG00000285000, ZBED3, ZBED3-AS1, PDE8B,
WDR41, TBCA, SCAMP1, SCAMP1-AS1, JMY, HOMER1, LOC124901013, TENT2, CMYA5, MTX3, ENSG00000251675, SERINC5, ENSG00000288741, ZFYVE16, ENSG00000289317, ANKRD34B, LINC01337, MSH3, DHFR, SSBP2, AC026726.1, ATG10, RPS23, XRCC4, TMEM167A,
COX7C, ENSG00000289462, POLR3G, MBLAC2, LYSMD3, ADGRV1, AC123595.1, AC123595.2, ARRDC3, NR2F1, ENSG00000287180, ARB2A, ARB2A-DT, MCTP1, ARSK, SKIC3, RHOBTB3, AC008840.1, GLRX, ENSG00000250362, ELL2, AC104123.1, CAST, RIOK2, AC008883.3,
CHD1, LOC100289230, ENSG00000249495, SLCO4C1, PAM, GIN1, PPIP5K2, MACIR, NUDT12, ENSG00000251026, RNU1-140P, FBXL17, ENSG00000286503, ENSG00000272523, ENSG00000289260, AC091917.1, MAN2A1, SLC25A46, ENSG00000224032, SNORA13, EPB41L4A, EPB41L4A-DT, APC, SRP19, REEP5,
DCP2, YTHDC2, KCNN2, TRIM36, LOC105379130, FEM1C, TMED7, TMED7-TICAM2, SEMA6A, SEMA6A-AS2, AC093534.2, LOC124900192, DTWD2, TNFAIP8, SRFBP1, LOX, ENSG00000249916, SNX24, PPIC, ENSG00000249996, CEP120, CSNK1G3, ENSG00000288766, ZNF608, ENSG00000248752,
ENSG00000250602, ALDH7A1, LMNB1, LMNB1-DT, AC011416.3, PRRC1, FBN2, SLC27A6, ISOC1, ADAMTS19, ENSG00000249421, CHSY3, ENSG00000251680, HINT1, LYRM7, CDC42SE2, RAPGEF6, FNIP1, ENSG00000273217, ENSG00000279584, ACSL6, ENSG00000231585, ENSG00000281938, ENSG00000253067, P4HA2,
SLC22A5, MIR3936HG, LINC02863, TH2LCRR, KIF3A, CCNI2, SEPTIN8, SOWAHA, SHROOM1, AFF4, AFF4-DT, ZCCHC10, ENSG00000287054, HSPA4, ENSG00000279691, AC113410.4, LOC105379178, ENSG00000288758, ENSG00000280104, C5orf15, VDAC1, AC008608.2, CDKL3, UBE2B, ENSG00000273345,
XTBD1, SEC24A, SAR1B, CAMLG, PCBD2, ENSG00000279799, MACROH2A1, AC026691.1, TGFBI, SMAD5, ENSG00000275646, TRPC7-AS1, SPOCK1, FAM13B, ENSG00000246323, BRD8, KIF20A, CDC23, CDC25C, ENSG00000120709, REEP2, EGR1, ENSG00000289267, ETF1, ENSG00000289155,
HSPA9, CTNNA1, CTNNA1-AS1, SNORA74A, PAIP2, MZB1, SPATA24, DNAJC18, UBE2D2, PSD2-AS1, PURA, LOC124900193, CYSTM1, HBEGF, ANKHD1, ANKHD1-DT, APBB3, SLC35A4, MIR6831, RPL36P11, TMCO6, WDR55, PCDHA5, PCDHA8, PCDHA11,
PCDHAC2, AC010223.1, ENSG00000288892, PCDHB3, PCDHB8, ENSG00000279472, PCDHB16, ENSG00000279068, PCDHB13, PCDHB18P, PCDHGA8, PCDHGB5, PCDHGA9, RN7SL68P, DIAPH1-AS1, DIAPH1, ENSG00000228737, RELL2, HDAC3, ARAP3, ENSG00000289478, AC005740.4, RNF14, GNPDA1, NDFIP1,
ENSG00000274721, ENSG00000277968, SPRY4, LINC01844, ARHGAP26, NR3C1, RNU7-156P, ENSG00000249881, YIPF5, KCTD16, ENSG00000285605, PRELID2, SH3RF2, LARS1, RBM27, RBM27-POU4F3, PPP2R2B, DPYSL3, ENSG00000287630, JAKMIP2, FBXO38, ENSG00000247199, AC008627.1, ADRB2, ABLIM3,
GRPEL2, ENSG00000285736, PCYOX1L, ENSG00000253618, ENSG00000275871, CSNK1A1, RNU6-588P, HMGXB3, TIGD6, TCOF1, RPS14, ENSG00000254333, NDST1, SMIM3, ZNF300, TNIP1, ENSG00000289970, CCDC69, GM2A, GLRA1, LINC01470, MFAP3, FAM114A2, GALNT10, SAP30L,
SAP30L-AS1, FAXDC2, CNOT8, GEMIN5, MRPL22, PPP1R2B, CYFIP2, ENSG00000253653, SOX30, THG1L, LSM11, CLINT1, AC025437.4, AC025437.5, AC025437.3, EBF1, LINC02202, ENSG00000279204, UBLCP1, ENSG00000288764, ENSG00000249738, ADRA1B, ENSG00000247699, C1QTNF2, ZBED8

Transcription factor: RUNX2 (RUNX family transcription factor 2)
